# FOSBRETABULIN TROMETHAMINE

Organism: Homo sapiens
Source: DGIdb

Targets (16):
- CDH1 (cadherin 1): TALC
- TUBB6 (tubulin beta 6 class V): negative modulator; ChEMBL
- TUBA4A (tubulin alpha 4a): negative modulator; ChEMBL
- TUBA1C (tubulin alpha 1c): negative modulator; ChEMBL
- TUBA1B (tubulin alpha 1b): negative modulator; ChEMBL
- TUBB4B (tubulin beta 4B class IVb): negative modulator; ChEMBL
- TUBA3C (tubulin alpha 3c): negative modulator; ChEMBL
- TUBB (tubulin beta class I): negative modulator; ChEMBL
- TUBA3E (tubulin alpha 3e): negative modulator; ChEMBL
- TUBB1 (tubulin beta 1 class VI): negative modulator; ChEMBL
- TUBB3 (tubulin beta 3 class III): negative modulator; ChEMBL
- TUBB8 (tubulin beta 8 class VIII): negative modulator; ChEMBL
- TUBB4A (tubulin beta 4A class IVa): negative modulator; ChEMBL
- TUBB2A (tubulin beta 2A class IIa): negative modulator; ChEMBL
- TUBA1A (tubulin alpha 1a): negative modulator; ChEMBL
- TUBB2B (tubulin beta 2B class IIb): negative modulator; ChEMBL
